PD230722
Homo sapiens, Probes & Drugs

Targets (8):
- RORC (RAR related orphan receptor C): biochemical pActivity 5.28
- NPSR1 (neuropeptide S receptor 1): biochemical pActivity 4.9
- NPC1 (NPC intracellular cholesterol transporter 1): biochemical pActivity 6.25
- TP53 (tumor protein p53): biochemical pActivity 5.8
- RAB9A (RAB9A, member RAS oncogene family): biochemical pActivity 6.3
- SMN1 (survival of motor neuron 1, telomeric): biochemical pActivity 5.65
- ALDH1A1 (aldehyde dehydrogenase 1 family member A1): biochemical pActivity 4.8
- PHKA2 (phosphorylase kinase regulatory subunit alpha 2): biochemical pActivity 4.6
